Organism: Xenopus tropicalis
Source: Gene Ontology annotations
Aspect: biological process
Evidence codes: IBA biological aspect of ancestor; IEA electronic annotation

Genes annotated directly (7):
- nasp (nuclear autoantigenic sperm protein (histone-binding)): involved in, IBA
- itgb3bp (integrin subunit beta 3 binding protein): acts upstream of or within, IEA
- oip5 (Opa interacting protein 5): involved in, IBA
- cenpp (centromere protein P): acts upstream of or within, IEA
- mis18a (MIS18 kinetochore protein A): involved in, IBA
- cenpn (centromere protein N): acts upstream of or within, IEA
- cenpi (centromere protein I): acts upstream of or within, IEA | involved in, IBA

GO term: CENP-A containing chromatin assembly
The formation of chromatin containing the histone H3 variant CENP-A to form centromeric chromatin. This specialised chromatin occurs at centromeric region in point centromeres, and the central core in modular centromeres.
Identifier: GO:0034080
Synonyms: CENP-A containing nucleosome assembly at centromere; centromere-specific histone exchange; centromeric DNA replication-independent nucleosome assembly; DNA replication-independent nucleosome assembly at centromere
Parent terms: is a chromatin organization; part of kinetochore assembly
